Organism: Mus musculus
Source: Gene Ontology annotations
Aspect: biological process
Evidence codes: IEA electronic annotation; ISO sequence orthology; ISS sequence or structural similarity

Genes annotated directly (3):
- Jam3 (junction adhesion molecule 3): involved in, IEA; ISO
- Kif14 (kinesin family member 14): acts upstream of or within, ISO PMID:23209302
- Ptger4 (prostaglandin E receptor 4 (subtype EP4)): involved in, ISS; ISO

GO term: negative regulation of integrin activation
Any process that stops, prevents, or reduces the frequency, rate, or extent of integrin activation.
Identifier: GO:0033624
Synonyms: negative regulation of integrin complex activation
Parent terms: is a negative regulation of protein-containing complex assembly; is a regulation of integrin activation
Regulates: negatively regulates integrin activation
